Organism: Homo sapiens
Source: ChEA3 tissue library, urinary
Content: genes co-expressed with the factor in samples of this tissue

Co-expressed genes (300):
GALK2, TTC39B, FGD4, GOLGA2P5, GPR155, DRC3, CCDC30, ANKS1B, SFXN5, ASPA, NUBPL, SGK3, INMT, SLC25A16, KATNAL2, MYLK3, SLC30A4, CCDC91, TACC2, PLCD4, NOS1, SLC2A5, CLN5, FGGY, WTIP,
PLEKHD1, TMEM106A, CEP112, TMEM116, RILPL2, NUGGC, CNTNAP3B, ZNF483, TDRD3, ZNF429, METTL21A, PHKB, STK3, SSTR2, SLC28A2, ZNF470, MYORG, RYR3, TMEM232, CEP43, HNRNPA1P54, SLC25A45, PGPEP1, MTO1, SPTLC3,
CFLAR, MCF2L2, CCDC125, PPP5D1P, KCNC4, CNKSR3, SOD2, ST8SIA5, TRPM3, GHR, E2F3P2, CDHR3, EFCAB6, SFXN2, C12orf60, STK33, WDR31, FAM47E, SIRT5, LRRC2, ZNF844, N4BP2L2, CIITA, ELMOD3, KIAA1328,
SLC4A5, KIF6, DNAJC16, NPHP1, ACOT11, SCART1, SCLT1, NMNAT1, ALG11, ENOSF1, NQO2, CTCFL, ZNF200, CACNB4, FAM228B, CEP126, CFAP221, WFDC1, FHIT, WHAMMP2, UNC80, CAPS2, LRRC28, CSTPP1, CYB5R5,
ZNF546, GALR1, NWD1, INTU, ZNF225, HELB, ZNF774, ANKS4B, P2RX4, CCDC144BP, ANKAR, XPNPEP3, RNF115, OLA1P3, BCO2, KANSL1L, SLC24A4, LYRM7, CTD-2554C21.2, DRC8, ZNF471, PCCA, NDUFA9, IL12RB1, C8orf34,
TTC7B, RP11-231P20.2, ZNF527, ECHDC2, USHBP1, RP11-169L17.3, PPM1K, RPS6KA5, AOPEP, ACACB, KCNB1, NOPCHAP1, HACE1, RIC3, DMAC2L, PAAF1, C4BPB, ZNF568, SFT2D2, CSPG4P12, ADAMTSL3, KIAA2012, KCNMB1, LRCH3, KIR3DX1,
COX18, SDCCAG8, TBC1D24, MPPE1, MTRFR, CARF, CCDC122, GTF2IP7, ACSF3, DCDC1, KLRD1, LRRTM4, MIGA1, RP11-10O17.1, C5AR2, CFAP69, ZDHHC15, KIAA1755, AKAP6, SFMBT2, AC008072.1, SLC4A8, FAM106A, RINL, C12orf76,
PDE6C, HECW1, GLB1L3, CORIN, SNX29P2, ITIH5, TCTN1, MYO1F, ZNF430, STARD9, FADS6, CYP4V2, TCEANC, L2HGDH, SUMF1, STARD8, FAM227A, RP11-551L14.4, DACT3, PTGR2, SLFN12L, CDC20B, MYH7B, SLC27A5, CA5B,
PXMP4, PIK3C3, ZNF500, GARNL3, GOLGA6L22, CYB5R4, IYD, PIAS2, ZNF780A, ZNF37BP, SLC22A25, CD226, MOGAT3, AARD, SRD5A1, ETFBKMT, ORC4, HEMK1, TEX9, MTHFR, HINFP, RP11-455G16.1, SBSPON, ADGRD2, FAXDC2,
TAF8, FGF13, AP4S1, AP000347.2, DELEC1, ABHD18, FAM221A, C2orf81, INPP5B, SPEF2, DNHD1, KLHDC1, TTC16, HAGH, PINLYP, MPV17L, PIK3C2G, CPQ, FRK, FAM135B, ZNF670-ZNF695, NFAM1, REDIC1, ZNF835, NDUFS1,
AMN1, ARHGEF9, ZNF540, COL19A1, USP8, TMEM120B, ZNF37A, SLC60A2, SLC25A30, DYM, RPAP2, DNAH7, FGD2, TOGARAM2, TRIM69, RP11-286N22.8, ICA1L, PRUNE2, SNX29, USP29, SPATA6L, SPP2, DNAL1, RP11-308D16.2, CACNA1E,
WHAMMP3, RP1L1, MORN1, GADL1, DHODH, LCLAT1, RP11-347C12.3, PLEKHA5, AGBL1, THUMPD1, NEGR1, DTWD2, LCN15, RP11-124L9.2, ZNF506, AACS, DNAI4, AMT, ZNF382, ANKRD36BP2, CTD-2651B20.4, SYNE2, OR7D2, CFAP70, DNASE1

Transcription factor: L3MBTL4 (L3MBTL histone methyl-lysine binding protein 4)
